Organism: Sus scrofa
Source: Gene Ontology annotations
Aspect: biological process
Evidence codes: IBA biological aspect of ancestor

Genes annotated directly (1):
- DHODH (dihydroorotate dehydrogenase (quinone)): involved in, IBA

Further genes annotated to more specific terms (21):
- A0A287AZQ6
- A0A5G2QF48
- CAD (carbamoyl-phosphate synthetase 2, aspartate transcarbamylase, and dihydroorotase)
- CDA (cytidine deaminase)
- CMPK1 (cytidine/uridine monophosphate kinase 1)
- CTPS1 (CTP synthase 1)
- CTPS2 (CTP synthase 2)
- NME1 (NME/NM23 nucleoside diphosphate kinase 1)
- NME2 (NME/NM23 nucleoside diphosphate kinase 2)
- NME3 (NME/NM23 nucleoside diphosphate kinase 3)
- NME4 (NME/NM23 nucleoside diphosphate kinase 4)
- NME5 (NME/NM23 family member 5)
- NME6 (NME/NM23 nucleoside diphosphate kinase 6)
- NME7 (NME/NM23 family member 7)
- NME9 (NME/NM23 family member 9)
- UCK1 (uridine-cytidine kinase 1)
- UCK2 (uridine-cytidine kinase 2)
- UCKL1 (uridine-cytidine kinase 1 like 1)
- UMPS (uridine monophosphate synthetase)
- UPP1 (uridine phosphorylase 1)
- UPP2 (uridine phosphorylase 2)

GO term: pyrimidine ribonucleotide biosynthetic process
The chemical reactions and pathways resulting in the formation of a pyrimidine ribonucleotide, a compound consisting of nucleoside (a pyrimidine base linked to a ribose sugar) esterified with a phosphate group at either the 3' or 5'-hydroxyl group of the sugar.
Identifier: GO:0009220
Synonyms: pyrimidine ribonucleotide anabolism; pyrimidine ribonucleotide biosynthesis; pyrimidine ribonucleotide formation; pyrimidine ribonucleotide synthesis
Parent terms: is a pyrimidine nucleotide biosynthetic process; is a pyrimidine ribonucleotide metabolic process; is a ribonucleotide biosynthetic process
Child terms with annotated genes: UMP biosynthetic process (9); UDP biosynthetic process (3); UTP biosynthetic process (9); CTP biosynthetic process (15); CMP biosynthetic process (3); pyrimidine ribonucleotide salvage (7); CDP biosynthetic process (2)
